Organism: Mus musculus
Source: Rat Genome Database disease ontology annotations
Further genes annotated only to more specific terms: 506
Evidence codes: IMP mutant phenotype; ISO sequence orthology

Genes annotated directly (46):
- Abcb11 (ATP-binding cassette, sub-family B member 11): ISO from ClinVar PMID:12717091
- Actn1 (actinin, alpha 1): ISO from ClinVar PMID:23434115
- Ankrd26 (ankyrin repeat domain 26): ISO from ClinVar PMID:25741868
- Ca8 (carbonic anhydrase 8): ISO from ClinVar PMID:25741868
- Cdan1 (codanin 1): ISO from ClinVar PMID:25741868
- Cftr (CF transmembrane conductance regulator): ISO from ClinVar PMID:12007216
- Chit1 (chitinase 1): ISO from ClinVar PMID:25741868
- F10 (coagulation factor X): ISO from CTD PMID:62897
- F2 (coagulation factor II): ISO from CTD PMID:17721328; ISO from ClinVar PMID:25741868
- F5 (coagulation factor V): ISO from CTD PMID:17721328
- F7 (coagulation factor VII): ISO from ClinVar PMID:25741868
- F8 (coagulation factor VIII): ISO from ClinVar PMID:15921397
- F9 (coagulation factor IX): ISO from ClinVar PMID:10094553
- Fgb (fibrinogen beta chain): ISO from ClinVar PMID:12161363
- Fli1 (Fli1 proto-oncogene, ETS transcription factor): ISO from ClinVar PMID:28492532
- Gaa (glucosidase, alpha, acid): ISO from ClinVar PMID:11071489
- Gfi1b (growth factor independent 1B): ISO from ClinVar PMID:23927492
- Ggcx (gamma-glutamyl carboxylase): ISO from CTD PMID:19141161
- Gnaq (guanine nucleotide binding protein, alpha q polypeptide): ISO from CTD PMID:9296496
- Gp9 (glycoprotein 9 platelet): ISO from ClinVar PMID:11167791
- Gtpbp3 (GTP binding protein 3): ISO from ClinVar PMID:25741868
- Hexa (hexosaminidase A): ISO from ClinVar PMID:12108829
- Hmox1 (heme oxygenase 1): ISO from CTD PMID:9884342
- Itga2b (integrin alpha 2b): ISO from ClinVar PMID:25741868
- Lama2 (laminin, alpha 2): ISO from ClinVar PMID:25741868
- Mpl (Mpl proto-oncogene, thrombopoietin receptor): ISO from ClinVar PMID:10971406
- mt-Atp6 (ATP synthase 6, mitochondrial): ISO from ClinVar PMID:25741868
- Ndufaf5 (NADH:ubiquinone oxidoreductase complex assembly factor 5): ISO from ClinVar PMID:25741868
- Notch1 (notch 1): ISO from ClinVar PMID:25741868
- Ntrk1 (neurotrophic tyrosine kinase, receptor, type 1): ISO from ClinVar PMID:28492532
- Plat (plasminogen activator, tissue): ISO PMID:1420814
- Polg (polymerase (DNA directed), gamma): ISO from ClinVar PMID:12565911
- Proc (protein C): IMP PMID:19333141
- Pros1 (protein S (alpha)): IMP PMID:19729839
- Proz (protein Z, vitamin K-dependent plasma glycoprotein): ISO from ClinVar | severity, IMP PMID:10829076
- Ptpn11 (protein tyrosine phosphatase, non-receptor type 11): ISO from ClinVar PMID:11704759
- Scn4a (sodium channel, voltage-gated, type IV, alpha): ISO from ClinVar PMID:1310898
- Serpinc1 (serine (or cysteine) peptidase inhibitor, clade C (antithrombin), member 1): ISO from ClinVar PMID:17849067; ISO from CTD PMID:62897
- Slfn14 (schlafen 14): ISO from ClinVar PMID:32581362
- Sptb (spectrin beta, erythrocytic): ISO from ClinVar PMID:25741868
- Sptlc2 (serine palmitoyltransferase, long chain base subunit 2): ISO from ClinVar PMID:28492532
- Tgfbr2 (transforming growth factor, beta receptor II): ISO from ClinVar PMID:21270064
- Vkorc1 (vitamin K epoxide reductase complex, subunit 1): ISO from CTD PMID:19141161
- Vwf (Von Willebrand factor): ISO from ClinVar PMID:25741868
- Was (Wiskott-Aldrich syndrome): ISO from ClinVar PMID:11793485
- Zfp469 (zinc finger protein 469): ISO from ClinVar PMID:28492532

Genes annotated directly: ISO from ClinVar (5):
Hnrnpu, Prkg1, Col5a1, Ddx3x, Oxa1l

Disease: blood coagulation disease
A hematopoietic system disease that is characterized by abnormal blood clotting or bleeding.
Identifier: DOID:1247
Synonyms: abnormality of coagulation; blood coagulation disorder; blood coagulation disorders; postpartum coagulation defect; postpartum coagulation defect with delivery
Parent terms: is a hematopoietic system disease
Child terms with annotated genes: hemophilia (31); vascular-type bleeding disorder (1); disseminated intravascular coagulation (18); hemorrhagic disease (518); thrombophilia (50); purpura (74); Inherited Blood Coagulation Disease (95); Prekallikrein Deficiency (1); Coagulation Protein Disorders (47); Ecchymosis (5)
